# Dependency on parenteral nutrition

Organism: Homo sapiens
Source: Human Phenotype Ontology gene annotations

Inability to ingest sufficient quantities of nutrition by mouth or by tube-feeding with the corresponding requirement for intravenous administration of nutrition.

Genes with this phenotype in their diseases (6):
- GRWD1 (glutamate rich WD repeat containing 1): congenital diarrhea 14 (OMIM:621160, 2/2)
- STX3 (syntaxin 3): diarrhea 12, with microvillus atrophy (OMIM:619445, 1/1)
- MYO1A (myosin IA): congenital diarrhea 15 (OMIM:621179, 1/1)
- DST (dystonin): congenital myopathy 29 (OMIM:621510, 4/4)
- FOCAD (focadhesin): liver disease, severe congenital (OMIM:619991, 1/14)
- SLC9A3 (solute carrier family 9 member A3): congenital secretory sodium diarrhea 8 (OMIM:616868, 6/7)

Identifier: HP:0033994
Parent terms: is a Feeding difficulties
